# Bckdk

Organism: Mus musculus
Source: miEAA, miRTarBase mature

microRNAs (9):
- mmu-miR-3064-5p
- mmu-miR-484
- mmu-miR-3085-3p
- mmu-miR-3087-3p
- mmu-miR-1896
- mmu-miR-5123
- mmu-miR-3470b
- mmu-miR-3113-5p
- mmu-miR-122-5p
